# cell growth involved in cardiac muscle cell development

Organism: Homo sapiens
Source: Gene Ontology annotations
Aspect: biological process
Evidence codes: IEA electronic annotation; ISS sequence or structural similarity

The growth of a cardiac muscle cell, where growth contributes to the progression of the cell over time from its initial formation to its mature state.

Genes annotated directly (3):
- MEIS1 (Meis homeobox 1): involved in, IEA
- GATA4 (GATA binding protein 4): involved in, IEA
- NPPA (natriuretic peptide A): involved in, IEA

Genes annotated directly: involved in, ISS (6):
MIR195, PDLIM5, MIR199A1, SORBS2, MIR23A, MIR24-1

Complexes and other annotated entities (2):
- hsa-miR-23b-3p: involved in, ISS
- microRNA mir-214: involved in, ISS

Identifier: GO:0061049
Parent terms: is a developmental cell growth; part of physiological cardiac muscle hypertrophy; part of cardiac muscle cell development
